nucleobase-containing compound kinase activity
Candida parapsilosis CDC317, Gene Ontology annotations

Catalysis of the transfer of a phosphate group, usually from ATP or GTP, to a nucleobase, nucleoside, nucleotide or polynucleotide substrate.

Identifier: GO:0019205
Parent terms: is a kinase activity
Child terms with annotated genes: nucleoside monophosphate kinase activity (1); polynucleotide 5'-hydroxyl-kinase activity (1)
Aspect: molecular function
Evidence codes: IEA electronic annotation

Genes annotated directly (3):
- CPAR2_300080 (adenylate kinase): enables, IEA
- URA6 (bifunctional uridylate/adenylate kinase): enables, IEA
- ADK1 (adenylate kinase): enables, IEA

Further genes annotated to more specific terms (1):
- CPAR2_503310 (cleavage polyadenylation factor subunit)
